ZNF146
Homo sapiens, miEAA, miRTarBase mature

microRNAs (17):
- hsa-miR-1278
- hsa-miR-149-5p
- hsa-miR-2053
- hsa-miR-30c-5p
- hsa-miR-3150a-5p
- hsa-miR-3150b-5p
- hsa-miR-3657
- hsa-miR-3671
- hsa-miR-3915
- hsa-miR-3928-3p
- hsa-miR-4496
- hsa-miR-4682
- hsa-miR-4760-3p
- hsa-miR-548at-5p
- hsa-miR-561-3p
- hsa-miR-607
- hsa-miR-615-3p
